# abnormal primary ovarian follicle morphology

Organism: Mus musculus
Source: Mouse Genome Informatics, Mammalian Phenotype annotations of single-gene genotypes

any structural anomaly in the ovarian follicle that is characterized by the presence of a single layer of granulosa cells

Genes whose perturbation gives this phenotype (5):
- Mcm8 (minichromosome maintenance 8 homologous recombination repair factor): Mcm8<tm1.1Geno>/Mcm8<tm1.1Geno> PMID:22771120
- Wt1 (WT1 transcription factor): Wt1<tm1Vih>/Wt1<+> PMID:24009315
- Atr (ataxia telangiectasia and Rad3 related): Atr<tm1Ofc>/Atr<tm1Ofc> PMID:19620979
- Gclm (glutamate-cysteine ligase, modifier subunit): Gclm<tm1Tjka>/Gclm<tm1Tjka> PMID:26083875
- Wwox (WW domain-containing oxidoreductase): Wwox<tm1Ria>/Wwox<tm1Ria> PMID:18974271

Further genes annotated to more specific terms (30):
- Fshr (follicle stimulating hormone receptor)
- Nsmf (NMDA receptor synaptonuclear signaling and neuronal migration factor)
- Rnf111 (ring finger protein 111)
- Ranbp9 (RAN binding protein 9)
- Cpeb3 (cytoplasmic polyadenylation element binding protein 3)
- Irs2 (insulin receptor substrate 2)
- Polr3h (polymerase (RNA) III (DNA directed) polypeptide H)
- Prop1 (paired like homeodomain factor 1)
- Eef2k (eukaryotic elongation factor-2 kinase)
- Tmco1 (transmembrane and coiled-coil domains 1)
- Prlr (prolactin receptor)
- Mei4 (meiotic double-stranded break formation protein 4)
- Sohlh1 (spermatogenesis and oogenesis specific basic helix-loop-helix 1)
- Smad3 (SMAD family member 3)
- Sohlh2 (spermatogenesis and oogenesis specific basic helix-loop-helix 2)
- Inha (inhibin alpha)
- Prkaa1 (protein kinase, AMP-activated, alpha 1 catalytic subunit)
- Brip1 (BRCA1 interacting protein C-terminal helicase 1)
- Tbpl2 (TATA box binding protein like 2)
- Lep (leptin)
- Scai (suppressor of cancer cell invasion)
- Hmmr (hyaluronan mediated motility receptor (RHAMM))
- Hsf2bp (heat shock transcription factor 2 binding protein)
- Grem2 (gremlin 2, DAN family BMP antagonist)
- Sycp2l (synaptonemal complex protein 2-like)
- Safb (scaffold attachment factor B)
- Fst (follistatin)
- Bmi1 (Bmi1 proto-oncogene, polycomb ring finger)
- Top6bl (TOP6B like initiator of meiotic double strand breaks)
- Rec114 (REC114 meiotic recombination protein)

Identifier: MP:0009362
Synonyms: abnormal folliculus ovaricus primarius morphology
Parent terms: is a abnormal ovarian follicle morphology
Child terms with annotated genes: abnormal primary ovarian follicle number (31)
